microRNA set: lysosome localization
Species: Homo sapiens
Database: miEAA, miRPathDB GO Biological process mature

microRNAs (4):
hsa-miR-125a-5p, hsa-miR-148b-3p, hsa-miR-4750-3p, hsa-miR-7162-3p
